Gene set: MP_ABSENT_AXILLARY_LYMPH_NODES
Species: Mus musculus
Database: MSigDB 2026.2.Mm, Mammalian Phenotype Ontology
Description: absence of the lymph nodes located around the axillary vein that receive lymphatic drainage from the upper or forelimb, scapular region and pectoral region
Exact source: MP:0009630

Members (10):
Cxcl13, Cxcr5, Ikzf1, Il7, Lta, Ltb, Map3k14, Nfkb2, Tnf, Tox
